PMC9528698-NIHMS1835045-supplement-Supp Table 45 17.xlsx-TTN control-Gene TTN
Homo sapiens, Enrichr library Rummagene kinases

Study: PMC9528698
Set type: gene sets mined from supplementary tables of open-access papers
Resource: https://rummagene.com/

Genes (66):
- PKP2 (plakophilin 2)
- HLA-DRB3 (major histocompatibility complex, class II, DR beta 3)
- NPPB (natriuretic peptide B)
- CCND3 (cyclin D3)
- ANKRD22 (ankyrin repeat domain 22)
- PSTPIP2 (proline-serine-threonine phosphatase interacting protein 2)
- SLC39A1 (solute carrier family 39 member 1)
- ASCL2 (achaete-scute family bHLH transcription factor 2)
- SRGAP2 (SLIT-ROBO Rho GTPase activating protein 2)
- NHSL1 (NHS like 1)
- PSMA1 (proteasome 20S subunit alpha 1)
- MB (myoglobin)
- SAC3D1 (SAC3 domain containing 1)
- MYL2 (myosin light chain 2)
- PDK4 (pyruvate dehydrogenase kinase 4)
- ABTB3 (ankyrin repeat and BTB domain containing 3)
- CPM (carboxypeptidase M)
- WASHC2C (WASH complex subunit 2C)
- CSGALNACT1 (chondroitin sulfate N-acetylgalactosaminyltransferase 1)
- ABCC4 (ATP binding cassette subfamily C member 4 (PEL blood group))
- TEX2 (testis expressed 2)
- NR2C2AP (nuclear receptor 2C2 associated protein)
- INPP4B (inositol polyphosphate-4-phosphatase type II B)
- WASHC2A (WASH complex subunit 2A)
- P2RY14 (purinergic receptor P2Y14)
- PDGFC (platelet derived growth factor C)
- MRPL23 (mitochondrial ribosomal protein L23)
- ITLN2 (intelectin 2)
- GCLC (glutamate-cysteine ligase catalytic subunit)
- RPS15A (ribosomal protein S15a)
- INSR (insulin receptor)
- CERS6 (ceramide synthase 6)
- GARNL3 (GTPase activating Rap/RanGAP domain like 3)
- HECTD4 (HECT domain E3 ubiquitin protein ligase 4)
- OGFRL1 (opioid growth factor receptor like 1)
- EFHB (EF-hand domain family member B)
- ADGRG6 (adhesion G protein-coupled receptor G6)
- HLA-DRB5 (major histocompatibility complex, class II, DR beta 5)
- PDE4D (phosphodiesterase 4D)
- FKBP5 (FKBP prolyl isomerase 5)
- FYN (FYN proto-oncogene, Src family tyrosine kinase)
- HLA-DRB1 (major histocompatibility complex, class II, DR beta 1)
- HLA-DRB4 (major histocompatibility complex, class II, DR beta 4)
- THRB (thyroid hormone receptor beta)
- SSC4D (scavenger receptor cysteine rich family member with 4 domains)
- P2RY12 (purinergic receptor P2Y12)
- FCHSD2 (FCH and double SH3 domains 2)
- ITLN1 (intelectin 1)
- CEBPA (CCAAT enhancer binding protein alpha)
- HDAC9 (histone deacetylase 9)
- ZBTB16 (zinc finger and BTB domain containing 16)
- SESN1 (sestrin 1)
- SRGAP1 (SLIT-ROBO Rho GTPase activating protein 1)
- DUS4L (dihydrouridine synthase 4 like)
- SYCP3 (synaptonemal complex protein 3)
- FMN1 (formin 1)
- BCDIN3D (BCDIN3 domain containing RNA methyltransferase)
- TXNIP (thioredoxin interacting protein)
- ACTA1 (actin alpha 1, skeletal muscle)
- ELMO1 (engulfment and cell motility 1)
- ALOX15B (arachidonate 15-lipoxygenase type B)
- PRKCE (protein kinase C epsilon)
- GLDN (gliomedin)
- CHPT1 (choline phosphotransferase 1)
- SORT1 (sortilin 1)
- SLC1A3 (solute carrier family 1 member 3)
